Organism: Mus musculus
Source: Alliance of Genome Resources disease annotations
Evidence codes: IEA electronic annotation

Associated genes (1):
- Mir499 (microRNA 499): implicated via orthology, IEA based on MIR499A (Hsa)

Disease: diabetic autonomic neuropathy
Identifier: DOID:11503
Synonyms: diabetic autonomic neuropathies
Parent terms: is a autonomic neuropathy; is a diabetic neuropathy
